AGTR1 -> ARRB1/ARRB2 Signaling
Homo sapiens, Enrichr library Elsevier Pathway Collection

Set type: genes taking part in a curated pathway
Resource: http://www.transgene.ru/disease-pathways/

Genes (25):
- AGT (angiotensinogen)
- AGTR1 (angiotensin II receptor type 1)
- AKT1 (AKT serine/threonine kinase 1)
- ARAF (A-Raf proto-oncogene, serine/threonine kinase)
- ARRB1 (arrestin beta 1)
- ARRB2 (arrestin beta 2)
- BAD (BCL2 associated agonist of cell death)
- CFL1 (cofilin 1)
- EIF4E (eukaryotic translation initiation factor 4E)
- JUN (Jun proto-oncogene, AP-1 transcription factor subunit)
- LIMK1 (LIM domain kinase 1)
- MAP2K1 (mitogen-activated protein kinase kinase 1)
- MAP2K4 (mitogen-activated protein kinase kinase 4)
- MAP3K5 (mitogen-activated protein kinase kinase kinase 5)
- MAPK1 (mitogen-activated protein kinase 1)
- MAPK10 (mitogen-activated protein kinase 10)
- MAPK3 (mitogen-activated protein kinase 3)
- MKNK1 (MAPK interacting serine/threonine kinase 1)
- PDPK1 (3-phosphoinositide dependent protein kinase 1)
- RHOA (ras homolog family member A)
- ROCK1 (Rho associated coiled-coil containing protein kinase 1)
- ROCK2 (Rho associated coiled-coil containing protein kinase 2)
- SRC (SRC proto-oncogene, non-receptor tyrosine kinase)
- SSH1 (slingshot protein phosphatase 1)
- VAV1 (vav guanine nucleotide exchange factor 1)
